Organism: Mus musculus
Source: Gene Ontology annotations
Aspect: molecular function
Evidence codes: IEA electronic annotation; ISO sequence orthology; ISS sequence or structural similarity

Genes annotated directly (3):
- Ccdc88a (coiled coil domain containing 88A): enables, ISO
- Gnb5 (guanine nucleotide binding protein (G protein), beta 5): enables, ISS; IEA; ISO
- Plcb3 (phospholipase C, beta 3): enables, IEA; ISO

GO term: G-protein gamma-subunit binding
Binding to a G-protein gamma subunit.
Identifier: GO:0031682
Synonyms: G-gamma protein subunit binding
Parent terms: is a protein binding
